# NONMMUG032787

Organism: Mus musculus
Source: miEAA, NPInter mature

microRNAs (8):
- mmu-miR-18b-5p
- mmu-miR-7a-5p
- mmu-miR-7b-5p
- mmu-miR-6370
- mmu-miR-18a-5p
- mmu-miR-493-3p
- mmu-miR-6921-5p
- mmu-miR-7220-3p
